Gene set: PMC4403556 F2
Species: Homo sapiens
Database: Enrichr library PFOCR Pathways 2023
Study: PMC4403556
Set type: genes read from a pathway figure of a published paper
Resource: https://pfocr.wikipathways.org/

Genes (18):
- VASP (vasodilator stimulated phosphoprotein)
- BAD (BCL2 associated agonist of cell death)
- SMO (smoothened, frizzled class receptor)
- ELK1 (ETS transcription factor ELK1)
- SMAD3 (SMAD family member 3)
- EBI3 (Epstein-Barr virus induced 3)
- MAPK1 (mitogen-activated protein kinase 1)
- CREB1 (cAMP responsive element binding protein 1)
- NGFR (nerve growth factor receptor)
- MAPK3 (mitogen-activated protein kinase 3)
- SMAD4 (SMAD family member 4)
- PTGS2 (prostaglandin-endoperoxide synthase 2)
- BRAF (B-Raf proto-oncogene, serine/threonine kinase)
- PLN (phospholamban)
- GLI3 (GLI family zinc finger 3)
- TCF4 (transcription factor 4)
- ATE1 (arginyltransferase 1)
- DCC (DCC netrin 1 receptor)
